# ciliary rootlet

Organism: Rattus norvegicus
Source: Gene Ontology annotations
Aspect: cellular component
Evidence codes: IDA direct assay; IEA electronic annotation; ISO sequence orthology

A cytoskeleton-like structure, originating from the basal body at the proximal end of a cilium, and extending proximally toward the cell nucleus. Rootlets are typically 80-100 nm in diameter and contain cross striae distributed at regular intervals of approximately 55-70 nm.

Genes annotated directly (4):
- Rab28 (RAB28, member RAS oncogene family): located in, IDA PMID:23746546
- Rpgrip1l (Rpgrip1-like): located in, IDA PMID:21685204
- Nek4 (NIMA-related kinase 4): located in, IDA PMID:21685204
- Rpgrip1 (RPGR interacting protein 1): located in, IDA PMID:21685204

Genes annotated directly: located in, ISO (7):
App, Kif5a, Kif5b, Klc1, Klc2, Klc3, Spag5

Genes annotated directly: located in, IEA; ISO (4):
- Crocc (ciliary rootlet coiled-coil, rootletin)
- Pjvk (pejvakin)
- Kif5c (kinesin family member 5C)
- Psen1 (presenilin 1)

Identifier: GO:0035253
Synonyms: cilial rootlet; cilium rootlet
Parent terms: is a cellular anatomical structure; part of cytoskeleton; part of cilium
